# synapse assembly

Organism: Gallus gallus
Source: Gene Ontology annotations
Aspect: biological process
Evidence codes: IBA biological aspect of ancestor; IDA direct assay; IEA electronic annotation; ISS sequence or structural similarity

The aggregation, arrangement and bonding together of a set of components to form a synapse. This process ends when the synapse is mature (functional).

Genes annotated directly (8):
- FLRT3 (fibronectin leucine rich transmembrane protein 3): involved in, ISS; IEA
- SDK1 (sidekick cell adhesion molecule 1): involved in, IDA PMID:18216854; IBA; IEA
- DSCAM (DS cell adhesion molecule): involved in, IDA PMID:18216854; IBA; IEA
- SDK2 (sidekick cell adhesion molecule 2): involved in, IDA PMID:18216854; IBA; IEA
- ZDHHC2 (zinc finger DHHC-type containing 2): involved in, IBA; IEA
- DSCAML1 (DS cell adhesion molecule like 1): involved in, IDA PMID:18216854; IEA; IBA
- PLXND1 (plexin D1): involved in, IBA; IEA
- FARP1 (FERM, ARH/RhoGEF and pleckstrin domain protein 1): involved in, ISS

Genes annotated directly: involved in, IBA (10):
ADGRL3, CDH1, CDH2, KIRREL3, PLXNA1, PLXNA2, PLXNA4, PLXNB2, PLXNB3, VSIG10

Genes annotated directly: involved in, IEA (8):
ERBB4 NLGN3 EGFLAM NLGN4 SLITRK1 NLGN1 DBNL RAB7L1

Further genes annotated to more specific terms (31):
- BSN (bassoon presynaptic cytomatrix protein)
- C1QL2 (complement component 1, q subcomponent-like 2)
- C1QL3 (complement C1q like 3)
- CADM1 (cell adhesion molecule 1)
- CBLN3 (cerebellin 3 precursor)
- CSMD2 (CUB and Sushi multiple domains 2)
- DVL1 (dishevelled segment polarity protein 1)
- EFHC2 (EF-hand domain containing 2)
- FBXO45 (F-box protein 45)
- FGF13 (fibroblast growth factor 13)
- GABRA1 (gamma-aminobutyric acid type A receptor alpha1 subunit)
- GABRA3 (gamma-aminobutyric acid type A receptor alpha3 subunit)
- GABRA4 (gamma-aminobutyric acid type A receptor alpha4 subunit)
- GABRA5 (gamma-aminobutyric acid type A receptor alpha5 subunit)
- GABRA6 (gamma-aminobutyric acid type A receptor alpha6 subunit)
- GABRB3 (gamma-aminobutyric acid type A receptor beta3 subunit)
- GABRE (gamma-aminobutyric acid type A receptor gamma3 subunit)
- GABRG1 (gamma-aminobutyric acid type A receptor gamma1 subunit)
- GABRG2 (gamma-aminobutyric acid type A receptor gamma2 subunit)
- GRID2 (glutamate ionotropic receptor delta type subunit 2)
- HAPLN4 (hyaluronan and proteoglycan link protein 4)
- LGI2 (leucine rich repeat LGI family member 2)
- LRP4 (LDL receptor related protein 4)
- NRXN1 (neurexin 1)
- NRXN3 (neurexin 3)
- PCDH17 (protocadherin 17)
- PCLO (piccolo presynaptic cytomatrix protein)
- PTPRD (protein tyrosine phosphatase, receptor type D)
- RELN (reelin)
- SRGAP2 (SLIT-ROBO Rho GTPase activating protein 2)
- ZDHHC12 (zinc finger DHHC-type containing 12)

Identifier: GO:0007416
Synonyms: synapse biogenesis; synaptogenesis
Parent terms: is a cell junction assembly; is a synapse organization; part of nervous system development
Child terms with annotated genes: synaptic assembly at neuromuscular junction (2); synapse assembly involved in innervation (1); presynapse assembly (7); postsynapse assembly (9); excitatory synapse assembly (10); inhibitory synapse assembly (14)
